Transcription factor: PPARG (peroxisome proliferator activated receptor gamma)
Species: Homo sapiens
Database: ChEA3 tissue library, lymphatic
Content: genes co-expressed with the factor in samples of this tissue

Co-expressed genes (299):
SP6, RP11-84C10.1, CTC-339O9.2, RP11-601H16.1, RP11-138C24.2, CTD-2269E23.3, ACE2, SLC39A2, KRT20, S100G, DHRS2, CST6, GPR15LG, FREM2, GUCA2A, PTPRR, AL022344.2, FZD5, CYCSP6, HAVCR1, AP000705.6, CRH, PRLR, FAHD2P1, PCDH10,
RP11-42L13.3, AC008132.14, RP3-377O6.2, PLA2G2F, SCNN1G, HYAL6P, ACER2, SOX14, HOXA13, CHIAP3, CYP4Z2P, RP11-959I15.1, AC091492.2, RP11-643A5.1, MAGEA5P, ADGRF4, PSORS1C2, NIPA2P2, RP11-100E13.3, TDRD1, CEACAMP5, ASIC5, PTPRM, RP11-557C9.1, VSIG2,
CYP2J2, ZNF619P1, CHCHD3P2, RP11-143H17.1, ACOX1, NOP56P2, AMOT, UPK1B, ZNF486, ATG3P1, RP11-536C10.26, ANGPT4, RP11-42L13.2, CTD-2138O14.1, DLGAP1, PSCA, MYCL, TRIM33, SACK1B, DENND4C, HMGCS2, MBNL3, ELF5, GFPT1, PADI3,
RPL7L1P2, RP11-30B1.1, IGSF3, TOX3, PLEKHG6, RP11-56H7.2, C7orf33, DPRX, CTC-559E9.13, RP4-591B8.3, IGFBP3, GRHL1, FAM8A4P, CTD-2299E8.1, FERMT1, ADAM10, NBPF22P, TMEM229A, BMP3, NEBL, NF1P11, SKP2, NPPB, CFAP47, NIPAL1,
RP11-184J23.2, RP11-108N13.1, ANO6, SEPTIN8, VGLL1, NET1, NF1P4, CIMAP3, RP11-472F14.4, UPK3A, MDFI, AC024067.1, SOWAHC, TRHDE, BNIP3P24, DNAJC3, PTPN21, SLC11A2, RP11-288C17.3, GABRE, FMO9P, SOWAHB, RP13-157F18.2, NFYAP1, CTD-2542C24.14,
CDCA4P4, SLC38A4, MAN1A2, RP11-98E6.1, ISM2, RP11-1217F2.22, FSCB, SLC7A15P, PKD1L1, PKHD1, GRHL3, UGGT2, MAGEA8, PPP1R3C, QSER1, SMARCA1, TINAGL1, RP11-288C17.1, HSPD1P6, PITX2, RP5-862P8.2, RDX, FNDC3B, OR7E4P, HSD3B1,
ZNF732, EDA2R, MRPL57P1, NECTIN4, F11R, OLR1, RP5-1173P7.1, SLC30A2, CTB-167G5.6, ITGB1, AMMECR1LP1, FLRT3, FXYD3, MORF4L1P7, SPAM1, ATP12A, KCNK5, STS, RP11-611O2.6, TPST1, HCAR1, GPAM, ADGRA3, CERS3, ITGAV,
LRRC19, SYT16, AMOTL2, RPS20P23, PEX13, MTND1P21, CTD-2533G20.1, RP11-407N17.3, GALNT1, LRATD1, CCNYL2, DNMT3B, TMEM45B, R3HDM2P1, EPAS1, HSPE1P11, LSP1P3, AC005229.5, C1QTNF3, BNIP3P16, PPM1H, TJP2, SLC52A3, RP11-614F17.1, MDM2,
TOMM34, RPL7P29, SUMO2P2, SUSD1, GLDC, RP11-575G13.2, SYTL5, CD46, CPD, GATM, NUDT19P5, SPINT1, MKRN5P, CDH1, RPL31P20, LRP11, NPY4R2, AC009310.1, NHLH2, PPP6R3, ATP7B, SETD3, BAMBI, ARF1P3, CAB39L,
RALGAPA2, BSNDP1, GPR78, POF1B, TRAM1, PCDHGA2, CD24, EVPL, LIPG, PICALM, NHERF4, THBS2, AC000041.8, CHST3, MED15P1, MIA2, NDUFS5P4, PM20D1, VGLL3, HMGB1P16, PTPN20CP, TFRC, AC104451.2, FAT1, RP11-777B9.5,
AFDN, ACSL4, ITGB6, ZNF91, OR7E62P, AP001425.14, FHL2, RP11-174N3.4, TASOR2, GUSBP12, RPL5P16, RP11-384L8.2, ERBB3, CHIA, PHB1P2, ELF3, AXDND1, EEA1, UQCRHP2, PTGFRN, CTTNBP2, ANKS1A, KB-1073A2.1, ST13P14, DAPK1,
MBNL2, RP4-789D17.4, CSDE1, PGCKA1, GOLIM4, MTND4P4, FGFR3, TGFBRAP1, CTD-2046J7.1, SLC23A2, BRINP2, VEGFA, DLX5, GAREM1, CXADR, ARHGAP29, RP11-399K21.5, UNC13C, SLC26A2, BICDL2, RP11-684B2.5, RALBP1, RYK, EXOC6B
